GO Cellular Component 2018
Organism: Danio rerio
Source: FishEnrichr
Each entry lists genes annotated to a Gene Ontology cellular component.

sytl2a, sytl2b, si:ch211-266g18, sytl4, sytl3, sytl5, sytl1 (exocytic vesicle (GO:0070382))
srp9, srp72, srp19, srp68, srp14 (signal recognition particle, endoplasmic reticulum targeting (GO:0005786))
ltv1, bysl, riok3, riok2, riok1, noc4l, tsr1, nob1 (preribosome, small subunit precursor (GO:0030688))
chmp1b, chmp2a, chmp1a, chmp2ba, chmp2bb, chmp3 (multivesicular body (GO:0005771))
sgip1a, sgip1b, hip1, hip1rb, fcho2, fcho1, slc18a3a, slc18a3b (AP-2 adaptor complex (GO:0030122))
si:dkeyp-97b10, LOC103911624, thoc3, thoc2, thoc1, thoc7, thoc5 (THO complex part of transcription export complex (GO:0000445))
lsm7, lsm8, lsm2, lsm5, lsm6, lsm3, lsm4 (U6 snRNP (GO:0005688))
gtf3c6, gtf3c2, gtf3c3, gtf3c4, gtf3c5 (transcription factor TFIIIC complex (GO:0000127))
med14, med4, med31, med8, med6, med18, med17 (core mediator complex (GO:0070847))
ctc1, ten1, phf12b, phf12a, terb1, pot1 (nuclear telomere cap complex (GO:0000783))
wrn, mlh1, mlh3, pms1, pms2 (MutLalpha complex (GO:0032389))
kmt2ca, kmt2cb, pagr1, kmt2d, kdm6al, kdm6ba, kdm6bb, kdm6a (MLL3/4 complex (GO:0044666))
ablim1b, fhl3b, ilk, fhl3a, pgm5, ablim3, synpo2b (stress fiber (GO:0001725))
nop58, snu13b, snu13a, nop56, fbl (box C/D snoRNP complex (GO:0031428))
cct3, cct4, cct2, tcp1, cct7, cct8, cct5, cct6a (chaperonin-containing T-complex (GO:0005832))
tubgcp3, tubgcp2, cetn3, efcab11, si:ch1073-365p7, tubgcp5, tubgcp4 (spindle pole body (GO:0005816))
smg5, tert, smg7, smg6, nop10, snrnp40 (telomerase holoenzyme complex (GO:0005697))
tfpt, ruvbl1, ruvbl2, ino80, ino80c, nfrkb (Ino80 complex (GO:0031011))
mta2, gatad2b, mta1, gatad2ab, mta3 (NuRD complex (GO:0016581))
kcnq2a, ank1b, nav1b, ankrd9, zgc:112001 (axon initial segment (GO:0043194))
rad51, xrcc3, dmc1, rad51c, rad51b, rad51d (Rad51B-Rad51C-Rad51D-XRCC2 complex (GO:0033063))
osbpl7, osbpl3b, osbp, si:ch211-106a19, osbpl6, osbpl3a, osbp2a (perinuclear endoplasmic reticulum (GO:0097038))
atp5mc1, atp5pb, atp5pd, atp5mc3a, atp5mc3b, atp5mg (mitochondrial proton-transporting ATP synthase complex, coupling factor F(o) (GO:0000276))
ryr3, ryr1b, ryr1a, ryr2b, ppib (smooth endoplasmic reticulum (GO:0005790))
lcp1, clmnb, rflna, rflnb, pls1, pls3 (actin filament bundle (GO:0032432))
spc25, ncapd2, ncapd3, ndc80, aurkb, nup133, aurka (condensed chromosome, centromeric region (GO:0000779))
atp5mc1, atp5f1d, atp5mk, atp5pb, atp5mc3a, atp5mc3b, atp5mg (mitochondrial proton-transporting ATP synthase complex (GO:0005753))
wdr91, wdr81, trappc5, usp8, trappc10, ankrd27 (endosomal part (GO:0044440))
si:ch211-215c18, si:dkeyp-69c1, rtbdn, efna5b, thy1, folr (intrinsic component of external side of plasma membrane (GO:0031233))
jph1b, atp2a1, itpr1b, itpr2, thbs4b, itpr3, jph1a, jph2 (sarcoplasm (GO:0016528))
msh5, sycp3, msh4, mlh1, rnf212b, rnf212 (synaptonemal structure (GO:0099086))
necap2, rassf9, necap1, cltb, clta (clathrin-coated vesicle membrane (GO:0030665))
sgip1a, sgip1b, hip1, hip1rb, fcho2, fcho1, slc18a3a, slc18a3b (clathrin adaptor complex (GO:0030131))
sytl2a, sytl2b, si:ch211-266g18, sytl4, sytl3, sytl5, sytl1 (secretory vesicle (GO:0099503))
srp9, srp72, srp19, srp68, srp14 (signal recognition particle (GO:0048500))
ablim1b, fhl3b, ilk, fhl3a, pgm5, wdr1, ablim3, synpo2b (actomyosin (GO:0042641))
abcc8, abcc9, abcc8b, grik4, grik1a, grik5, grik1b (potassium channel complex (GO:0034705))
pfkfb1, si:dkey-96f10, prps1b, prps1a, prpsap1, prpsap2 (transferase complex, transferring phosphorus-containing groups (GO:0061695))
sgip1a, sgip1b, hip1, hip1rb, fcho2, fcho1, slc18a3a, slc18a3b (clathrin coat of endocytic vesicle (GO:0030128))
ablim1b, fhl3b, ilk, fhl3a, pgm5, ablim3, synpo2b (contractile actin filament bundle (GO:0097517))
